Organism: Dictyostelium discoideum
Source: Gene Ontology annotations
Aspect: cellular component
Evidence codes: IBA biological aspect of ancestor

Genes annotated directly (2):
- DDB_G0275403 (hypothetical protein): part of, IBA
- nop14 (U3 small nucleolar ribonucleoprotein): part of, IBA

GO term: Noc4p-Nop14p complex
A heterodimer associated with precursors of the eukaryotic small ribosomal subunit, including the 90S preribosome; involved in small subunit biogenesis.
Identifier: GO:0030692
Synonyms: Nop7 complex; Nop7 subcomplex
Parent terms: is a Noc complex; part of 90S preribosome; part of preribosome, small subunit precursor
